Organism: Homo sapiens
Source: ChEA3 tissue library, retina
Content: genes co-expressed with the factor in samples of this tissue

Co-expressed genes (300):
PCDH11X, WDR72, ASXL3, STARD9, ONECUT3, RUNX1T1, ABAT, SRGAP3, ZNF423, CHRNA7, SLC4A8, RYR3, NEXMIF, CDH7, CACNA1E, TVP23A, GREB1L, PTCH1, SIMC1, SEMA6A, LSAMP, DISP2, NRXN1, SETBP1, ZNF280D,
ZNF154, HUNK, MSI2, GALNT8, RIPOR2, DCDC1, FAXC, ZNF382, FAM227A, HERC2P9, SCAND2P, PEAK1, ONECUT2, DLL4, CLK3, ZNF439, HECW1, ZNF37BP, IGF1R, NOVA1, ZNF785, ARIH1, DRAXIN, HYDIN2, ZNF521,
UBN2, KIAA1549, JAKMIP2, KCNQ3, CEP126, PLXNA2, GPR85, ARMCX4, PLEKHA1, CECR2, ROBO2, L3MBTL1, MAGI2, NKD1, KIF5C, SKIDA1, GRK3, DET1, ZNF814, DRC8, RRN3P1, RGS12, GRIN3A, KRABD5, PLEKHA6,
PHACTR3, CDH20, MAP1B, CLVS2, SCHIP1, TMOD2, FRRS1L, TUBGCP4, ST8SIA4, CEP41, NCALD, RUNDC3B, LASP1NB, ZFHX4, HECTD4, ZNF765, DDHD1, TET2, ST18, GEMIN8P3, ZNF445, RP3-403A15.5, ZNF549, HECW2, ZNF43,
ZNF135, LRRC28, MAPKAPK5, STAG3, ARPIN, KAT6B, CLVS1, AC024560.3, ENO1P2, MBD5, ZNF660, ZNF286B, TM2D3, GPR137C, PPIP5K2, SCD5, ADAMTS18, CCDC180, ZNF333, PARP6, ZNF431, KSR2, CSPG4P12, LLNLF-187D8.1, SCUBE3,
ADD2, SYT16, DZANK1, NCBP3, SANBR, PREX2, ZNF224, DCX, CHRNA1, POLR1HASP, RFX7, FSTL4, ZNF93, TACC2, TRIM71, MAPK10, GREB1, ANKS1B, FGF9, GRIA2, CBFA2T2, ZNF528, RUFY2, ARHGEF26, SOX5,
PBX1, IQCN, CAMK4, SCN11A, LINC02210, LRRC74BNL, ZKSCAN2, ZNF334, ZC3H8, XKR4, ZNF8, RP11-382A20.3, LINS1, DCHS2, NTRK3, KALRN, OTUD7A, ALG9, ZNF608, PIK3C3, DNAH11, ZNF471, CACNA1A, DSCAM, SENP7,
SHPRH, ZEB2, KIF26A, C15orf40, PIK3R3, TBCK, ZNF100, KCNK10, UBE2Q2P2, ZNF529, YPEL1, CEP43, PAK3, KLF7, GOLGA2P5, FUT9, SMAD2, TTLL9, FARP1, ZNF609, PIAS1, POGZ, NRDE2, WSB1, NAIP,
MYT1L, CUX2, THSD7A, C3orf70, AGO3, ZNF891, KIN, PGM2L1, ADGRL2, BSN, PTPRO, ZNF71, RBFOX1, TMTC2, PCDH19, ZNF85, MED28, ELAVL3, ZDHHC15, ZNF605, BACH2, SSBP2, PAK1, LIN52, NBPF1,
FNTA, ZNF726, ADGRB3, KMT2A, MEGF10, RP11-124L9.2, CROCCP3, CDK5R1, RP11-111M22.2, PAK5, PAX6, CEP162, DMAC2L, MAGI1, HEMK2, TRMT9B, HERC1, XPR1, ST8SIA3, PCLO, CBLN2, ZIM2, GANC, USP6NL, RPS6KA5,
ZNF663P, IKZF4, CHRM5, ADAM22, RP11-437B10.1, ZNF385C, BCL7A, PLEKHA8, ZNF585A, NCAM1, NOVA2, CACNA1C, GRIA1, ZNF788P, IRGQ, CACNG5, CLASP1, GCNT2, KANSL1L, DACH1, ZNF587, C2CD3, TUT4, ARK2C, ZNF117,
INPP5F, ZNF493, MCF2L, ZNF713, ZNF429, FGF13, ZNF776, SMG1, CCDC158, NRCAM, RP11-54I5.1, ZNF532, TRIM52, KIF1B, ZNF546, ZNF616, KMT2C, GOLGA6L9, STON2, RPH3A, ERV3-1, SECISBP2L, RIC3, HEMK1, NLGN4X

Transcription factor: ONECUT1 (one cut homeobox 1)
